Disease: tetralogy of Fallot
Species: Saccharomyces cerevisiae S288C
Database: Alliance of Genome Resources disease annotations
Description: A combination of congenital heart defects consisting of four key features including VENTRICULAR SEPTAL DEFECTS; PULMONARY STENOSIS; RIGHT VENTRICULAR HYPERTROPHY; and a dextro-positioned AORTA. In this condition, blood from both ventricles (oxygen-rich and oxygen-poor) is pumped into the body often causing CYANOSIS.
Identifier: DOID:6419
Synonyms: Fallot's tetralogy; Fallot tetralogy; TOF; Ventricular septal defect with pulmonary stenosis or atresia, dextraposition of aorta, and hypertrophy of right ventricle
Parent terms: is a ventricular septal defect; is a pulmonary valve stenosis; is a Right Ventricular Hypertrophy; is a Overriding Aorta
Evidence codes: IEA electronic annotation

Associated genes (9):
- ADE3 (trifunctional formate-tetrahydrofolate ligase/methenyltetrahydrofolate cyclohydrolase/methylenetetrahydrofolate dehydrogenase ADE3): implicated via orthology, IEA based on MTHFD1 (Hsa)
- DCK1 (guanine nucleotide exchange factor DCK1): implicated via orthology, IEA based on Dock1 (Mmu)
- GAT1 (Gat1p): implicated via orthology, IEA based on GATA4 (Hsa), GATA5 (Hsa), GATA6 (Hsa)
- GZF3 (Gzf3p): implicated via orthology, IEA based on GATA4 (Hsa), GATA5 (Hsa), GATA6 (Hsa)
- HIR1 (Hir1p): marker via orthology, IEA based on HIRA (Hsa)
- HIR2 (Hir2p): marker via orthology, IEA based on HIRA (Hsa)
- MET12 (methylenetetrahydrofolate reductase (NAD(P)H) MET12): implicated via orthology, IEA based on MTHFR (Hsa)
- MET13 (methylenetetrahydrofolate reductase (NAD(P)H) MET13): implicated via orthology, IEA based on MTHFR (Hsa)
- MIS1 (trifunctional formate-tetrahydrofolate ligase/methenyltetrahydrofolate cyclohydrolase/methylenetetrahydrofolate dehydrogenase MIS1): implicated via orthology, IEA based on MTHFD1 (Hsa)
